Organism: Homo sapiens
Source: Enrichr library Rummagene signatures
Set type: gene sets mined from supplementary tables of open-access papers
Resource: https://rummagene.com/

Labelled up (72):
- ETV3 (ETS variant transcription factor 3)
- YAF2 (YY1 associated factor 2)
- ZBTB25 (zinc finger and BTB domain containing 25)
- SP140 (SP140 nuclear body protein)
- AFF4 (ALF transcription elongation factor 4)
- LPXN (leupaxin)
- NFAT5 (nuclear factor of activated T cells 5)
- MAFG (MAF bZIP transcription factor G)
- ZBTB18 (zinc finger and BTB domain containing 18)
- MXD4 (MAX dimerization protein 4)
- NAB1 (NGFI-A binding protein 1)
- CREB3L3 (cAMP responsive element binding protein 3 like 3)
- MBD2 (methyl-CpG binding domain protein 2)
- TGIF1 (TGFB induced factor homeobox 1)
- PBX4 (PBX homeobox 4)
- SOX4 (SRY-box transcription factor 4)
- ATN1 (atrophin 1)
- ELK4 (ETS transcription factor ELK4)
- GATAD2B (GATA zinc finger domain containing 2B)
- ZFP36L1 (ZFP36 like 1 zinc finger CCCH-type)
- ANKRA2 (ankyrin repeat family A member 2)
- PHF1 (PHD finger protein 1)
- SMAD1 (SMAD family member 1)
- PHC3 (polyhomeotic homolog 3)
- ZNF24 (zinc finger protein 24)
- SERTAD1 (SERTA domain containing 1)
- LCOR (ligand dependent nuclear receptor corepressor)
- POU2F1 (POU class 2 homeobox 1)
- NRIP1 (nuclear receptor interacting protein 1)
- PRDM10 (PR/SET domain 10)
- HDAC5 (histone deacetylase 5)
- NFATC4 (nuclear factor of activated T cells 4)
- MTF2 (metal response element binding transcription factor 2)
- HMBOX1 (homeobox containing 1)
- LCORL (ligand dependent nuclear receptor corepressor like)
- ANKRD61 (ankyrin repeat domain 61)
- HEXIM1 (HEXIM P-TEFb complex subunit 1)
- CCNT1 (cyclin T1)
- PLAG1 (PLAG1 zinc finger)
- EGR1 (early growth response 1)
- NR3C1 (nuclear receptor subfamily 3 group C member 1)
- ATF7IP (activating transcription factor 7 interacting protein)
- PHTF1 (putative homeodomain transcription factor 1)
- NFKBIA (NFKB inhibitor alpha)
- BMAL1 (basic helix-loop-helix ARNT like 1)
- MEF2D (myocyte enhancer factor 2D)
- HDAC7 (histone deacetylase 7)
- MXD1 (MAX dimerization protein 1)
- CREM (cAMP responsive element modulator)
- LITAF (lipopolysaccharide induced TNF factor)
- ZKSCAN8 (zinc finger with KRAB and SCAN domains 8)
- NR1D2 (nuclear receptor subfamily 1 group D member 2)
- SMAD5 (SMAD family member 5)
- ZFP36L2 (ZFP36 like 2 zinc finger CCCH-type)
- REL (REL proto-oncogene, NF-kB subunit)
- KDM5B (lysine demethylase 5B)
- PLAGL2 (PLAG1 like zinc finger 2)
- SREBF1 (sterol regulatory element binding transcription factor 1)
- DEPDC1 (DEP domain containing 1)
- REST (RE1 silencing transcription factor)
- PHC1 (polyhomeotic homolog 1)
- GTF2I (general transcription factor IIi)
- BTAF1 (B-TFIID TATA-box binding protein associated factor 1)
- HOXB2 (homeobox B2)
- SSBP3 (single stranded DNA binding protein 3)
- HBP1 (HMG-box transcription factor 1)
- CTNNB1 (catenin beta 1)
- FEM1C (fem-1 homolog C)
- E2F5 (E2F transcription factor 5)
- SP140L (SP140 like nuclear body protein)
- CSRNP1 (cysteine and serine rich nuclear protein 1)
- HMGA1 (high mobility group AT-hook 1)

Gene list: PMC5842026-mmc3.xlsx-TFs Overlap iTreg Th17-73 iTreg Up
Study: PMC5842026
